# Profound intellectual disability

Organism: Homo sapiens
Source: Human Phenotype Ontology gene annotations

Profound intellectual disability (ID) is defined as a type of ID characterized by profoundly sub-average adaptive functioning and intellectual functioning, with an intelligence quotient (IQ) below 20.

Genes with this phenotype in their diseases (117):
- STRA6 (signaling receptor and transporter of retinol STRA6): microphthalmia, syndromic 9 (OMIM:601186, 1/1)
- POMT1 (protein O-mannosyltransferase 1): muscular dystrophy-dystroglycanopathy (congenital with brain and eye anomalies), type A1 (OMIM:236670)
- ARV1 (ARV1 fatty acid homeostasis modulator): developmental and epileptic encephalopathy, 38 (OMIM:617020, 3/3)
- CHD8 (chromodomain helicase DNA binding protein 8): intellectual developmental disorder with autism and macrocephaly (OMIM:615032, 1/43)
- GRIN1 (glutamate ionotropic receptor NMDA type subunit 1): Bilateral generalized polymicrogyria (ORPHA:208447, occasional)
- DPM3 (dolichyl-phosphate mannosyltransferase subunit 3, regulatory): DPM3-CDG (ORPHA:263494, frequent)
- ASXL3 (ASXL transcriptional regulator 3): Bainbridge-Ropers syndrome (ORPHA:352577, frequent)
- CDKL5 (cyclin dependent kinase like 5): developmental and epileptic encephalopathy, 2 (OMIM:300672)
- PIGG (phosphatidylinositol glycan anchor biosynthesis class G (EMM blood group)): intellectual disability, autosomal recessive 53 (OMIM:616917, 5/5)
- CCDC88A (coiled-coil and HOOK domain protein 88A): PEHO-like syndrome (OMIM:617507, 3/3)
- CACNA2D1 (calcium voltage-gated channel auxiliary subunit alpha2delta 1): developmental and epileptic encephalopathy 110 (OMIM:620149, 2/2)
- INPP4A (inositol polyphosphate-4-phosphatase type I A): neurodevelopmental disorder with growth impairment, quadriparesis, and poor or absent speech (OMIM:621354, 7/7)
- IDS (iduronate 2-sulfatase): mucopolysaccharidosis type 2 (OMIM:309900)
- RNU2-2 (RNA, U2 small nuclear 2): developmental and epileptic encephalopathy 119 (OMIM:621304, 2/2)
- SLC39A8 (solute carrier family 39 member 8): SLC39A8-CDG (OMIM:616721, 5/8); SLC39A8-CDG (ORPHA:468699, very frequent)
- PRUNE1 (prune exopolyphosphatase 1): neurodevelopmental disorder with microcephaly, hypotonia, and variable brain anomalies (OMIM:617481, 15/15)
- SLC9A6 (solute carrier family 9 member A6): Christianson syndrome (ORPHA:85278, very frequent)
- PUS3 (pseudouridine synthase 3): Severe growth deficiency-strabismus-extensive dermal melanocytosis-intellectual disability syndrome (ORPHA:488627, frequent); severe growth deficiency-strabismus-extensive dermal melanocytosis-intellectual disability syndrome (OMIM:617051, 1/3)
- ADAR (adenosine deaminase RNA specific): Aicardi-Goutières syndrome (ORPHA:51, very frequent)
- SCN1A (sodium voltage-gated channel alpha subunit 1): developmental and epileptic encephalopathy 6B (OMIM:619317, 9/9)
- FGFR3 (fibroblast growth factor receptor 3): thanatophoric dysplasia type 1 (OMIM:187600); Thanatophoric dysplasia type 1 (ORPHA:1860, very frequent); severe achondroplasia-developmental delay-acanthosis nigricans syndrome (OMIM:616482, 1/4)
- OCLN (occludin): pseudo-TORCH syndrome 1 (OMIM:251290)
- DHRSX (dehydrogenase/reductase X-linked): congenital disorder of glycosylation, type 1DD (OMIM:301133, 2/2)
- RNF13 (ring finger protein 13): developmental and epileptic encephalopathy, 73 (OMIM:618379, 3/3); RNF13-related severe early-onset epileptic encephalopathy (ORPHA:544503, frequent)
- ATIC (5-aminoimidazole-4-carboxamide ribonucleotide formyltransferase/IMP cyclohydrolase): AICA-ribosiduria (OMIM:608688, 1/1)
- NDE1 (nudE neurodevelopment protein 1): lissencephaly 4 (OMIM:614019, 6/6)
- WARS2 (tryptophanyl tRNA synthetase 2, mitochondrial): WARS2-related combined oxidative phosphorylation defect (ORPHA:572798, occasional)
- ATP6V0A2 (ATPase H+ transporting V0 subunit a2): Autosomal recessive cutis laxa type 2, classic type (ORPHA:357074, very frequent)
- ASXL1 (ASXL transcriptional regulator 1): Bohring-Opitz syndrome (ORPHA:97297, frequent); Bohring-Opitz syndrome (OMIM:605039, 6/6)
- RNU7-1 (RNA, U7 small nuclear 1): Aicardi-Goutières syndrome (ORPHA:51, very frequent)
- FGF12 (fibroblast growth factor 12): developmental and epileptic encephalopathy, 47 (OMIM:617166, 2/2)
- PIGA (phosphatidylinositol glycan anchor biosynthesis class A): multiple congenital anomalies-hypotonia-seizures syndrome 2 (OMIM:300868, 4/4)
- PIGU (phosphatidylinositol glycan anchor biosynthesis class U): glycosylphosphatidylinositol biosynthesis defect 21 (OMIM:618590, 4/5)
- LONP1 (lon peptidase 1, mitochondrial): Pyruvate dehydrogenase E1-alpha deficiency (ORPHA:79243, frequent)
- PCDH19 (protocadherin 19): PCDH19 clustering epilepsy (ORPHA:714652, occasional)
- AIMP2 (aminoacyl tRNA synthetase complex interacting multifunctional protein 2): leukodystrophy, hypomyelinating, 17 (OMIM:618006)
- UGP2 (UDP-glucose pyrophosphorylase 2): developmental and epileptic encephalopathy, 83 (OMIM:618744)
- DPYD (dihydropyrimidine dehydrogenase): Dihydropyrimidine dehydrogenase deficiency (ORPHA:1675, occasional)
- TRAPPC4 (trafficking protein particle complex subunit 4): neurodevelopmental disorder with epilepsy, spasticity, and brain atrophy (OMIM:618741, 7/7)
- RAB18 (RAB18, member RAS oncogene family): Warburg micro syndrome 3 (OMIM:614222)
- ST3GAL3 (ST3 beta-galactoside alpha-2,3-sialyltransferase 3): developmental and epileptic encephalopathy, 15 (OMIM:615006)
- FKRP (fukutin related protein): muscular dystrophy-dystroglycanopathy (congenital with brain and eye anomalies), type A1 (OMIM:236670); muscular dystrophy-dystroglycanopathy (congenital with brain and eye anomalies), type A5 (OMIM:613153)
- AP1S2 (adaptor related protein complex 1 subunit sigma 2): X-linked intellectual disability-hypotonia-facial dysmorphism-aggressive behavior syndrome (ORPHA:85329, very frequent); syndromic X-linked intellectual disability 5 (OMIM:304340, 4/21)
- DIAPH1 (diaphanous related formin 1): Progressive microcephaly-seizures-cortical blindness-developmental delay syndrome (ORPHA:477814, very frequent)
- GTPBP2 (GTP binding protein 2): Jaberi-Elahi syndrome (OMIM:617988, 3/3)
- UNC13A (unc-13 homolog A): neurodevelopmental disorder with hypotonia, epilepsy, and absent speech (OMIM:621455, 3/4)
- MCCC1 (methylcrotonyl-CoA carboxylase subunit 1): 3-methylcrotonyl-CoA carboxylase 1 deficiency (OMIM:210200, 1/1)
- TBCK (TBC1 domain containing kinase): hypotonia, infantile, with psychomotor retardation and characteristic facies 3 (OMIM:616900, 14/14)
- SEPSECS (Sep (O-phosphoserine) tRNA:Sec (selenocysteine) tRNA synthase): pontocerebellar hypoplasia type 2D (OMIM:613811)
- WDR45B (WD repeat domain 45B): neurodevelopmental disorder with spastic quadriplegia and brain abnormalities with or without seizures (OMIM:617977, 6/6)
- SETD1B (SET domain containing 1B, histone lysine methyltransferase): intellectual developmental disorder with seizures and language delay (OMIM:619000, 1/2)
- VPS53 (VPS53 subunit of GARP complex): pontocerebellar hypoplasia type 2E (OMIM:615851)
- WASHC4 (WASH complex subunit 4): intellectual developmental disorder, autosomal recessive 43 (OMIM:615817, 2/2)
- BORCS8 (BLOC-1 related complex subunit 8): neurodegeneration, infantile-onset, with optic atrophy and brain abnormalities (OMIM:620987, 5/5)
- GAD1 (glutamate decarboxylase 1): developmental and epileptic encephalopathy 89 (OMIM:619124, 10/10)
- EMC1 (ER membrane protein complex subunit 1): Global developmental delay-visual anomalies-progressive cerebellar atrophy-truncal hypotonia syndrome (ORPHA:480898, frequent)
- POMT2 (protein O-mannosyltransferase 2): muscular dystrophy-dystroglycanopathy (congenital with brain and eye anomalies), type A1 (OMIM:236670); muscular dystrophy-dystroglycanopathy (congenital with brain and eye anomalies), type A2 (OMIM:613150)
- DMXL2 (Dmx like 2): developmental and epileptic encephalopathy, 81 (OMIM:618663, 6/6)
- BUB1B (BUB1 mitotic checkpoint serine/threonine kinase B): mosaic variegated aneuploidy syndrome 1 (OMIM:257300)
- NAPB (NSF attachment protein beta): developmental and epileptic encephalopathy 107 (OMIM:620033, 2/2)
- THAP11 (THAP domain containing 11): Methylmalonic Aciduria and Homocystinuria, cblL Type (OMIM:620940, 1/1)
- SCN8A (sodium voltage-gated channel alpha subunit 8): developmental and epileptic encephalopathy, 13 (OMIM:614558, 5/7)
- MED23 (mediator complex subunit 23): intellectual developmental disorder, autosomal recessive 18, with or without epilepsy (OMIM:614249, 3/3)
- DPH5 (diphthamide biosynthesis 5): neurodevelopmental disorder with short stature, prominent forehead, and feeding difficulties (OMIM:620070, 4/4)
- LSM11 (LSM11, U7 small nuclear RNA associated): Aicardi-Goutières syndrome (ORPHA:51, very frequent)
- OFD1 (OFD1 centriole and centriolar satellite protein): Joubert syndrome 10 (OMIM:300804)
- PIGP (phosphatidylinositol glycan anchor biosynthesis class P): developmental and epileptic encephalopathy, 55 (OMIM:617599)
- PIK3R2 (phosphoinositide-3-kinase regulatory subunit 2): megalencephaly-polymicrogyria-polydactyly-hydrocephalus syndrome 1 (OMIM:603387)
- RNASEH2A (ribonuclease H2 subunit A): Aicardi-Goutières syndrome (ORPHA:51, very frequent)
- NACC1 (nucleus accumbens associated 1): Severe neurodevelopmental disorder with feeding difficulties-stereotypic hand movement-bilateral cataract (ORPHA:500545, frequent)
- FAR1 (fatty acyl-CoA reductase 1): fatty acyl-CoA reductase 1 deficiency (OMIM:616154, 3/3)
- TBCD (tubulin folding cofactor D): Early-onset progressive diffuse brain atrophy-microcephaly-muscle weakness-optic atrophy syndrome (ORPHA:496641, frequent)
- ZNHIT3 (zinc finger HIT-type containing 3): PEHO syndrome (OMIM:260565)
- GUF1 (GTP binding elongation factor GUF1): developmental and epileptic encephalopathy, 40 (OMIM:617065)
- SLC1A2 (solute carrier family 1 member 2): developmental and epileptic encephalopathy, 41 (OMIM:617105, 2/3)
- MECP2 (methyl-CpG binding protein 2): Rett syndrome (OMIM:312750, 2/2)
- RNASEH2C (ribonuclease H2 subunit C): Aicardi-Goutières syndrome (ORPHA:51, very frequent)
- IER3IP1 (immediate early response 3 interacting protein 1): microcephaly, epilepsy, and diabetes syndrome 1 (OMIM:614231)
- NSF (N-ethylmaleimide sensitive factor, vesicle fusing ATPase): developmental and epileptic encephalopathy 96 (OMIM:619340, 1/1)
- RNASEH2B (ribonuclease H2 subunit B): Aicardi-Goutières syndrome (ORPHA:51, very frequent)
- ERCC6 (ERCC excision repair 6, chromatin remodeling factor): cerebrooculofacioskeletal syndrome 1 (OMIM:214150)
- UBTF (upstream binding transcription factor): childhood-onset motor and cognitive regression syndrome with extrapyramidal movement disorder (OMIM:617672, 7/7); Childhood-onset motor and cognitive regression syndrome with extrapyramidal movement disorder (ORPHA:500180, frequent)
- NGLY1 (N-glycanase 1): Alacrimia-choreoathetosis-liver dysfunction syndrome (ORPHA:404454, frequent)
- CRPPA (CDP-L-ribitol pyrophosphorylase A): muscular dystrophy-dystroglycanopathy (congenital with brain and eye anomalies), type A, 7 (OMIM:614643)
- LARGE1 (LARGE xylosyl- and glucuronyltransferase 1): muscular dystrophy-dystroglycanopathy (congenital with brain and eye anomalies), type A1 (OMIM:236670); muscular dystrophy-dystroglycanopathy type B6 (OMIM:608840, 1/1)
- STXBP1 (syntaxin binding protein 1): developmental and epileptic encephalopathy, 4 (OMIM:612164, 5/5)
- IFIH1 (interferon induced with helicase C domain 1): Aicardi-Goutières syndrome (ORPHA:51, very frequent)
- ATP6V1A (ATPase H+ transporting V1 subunit A): Autosomal recessive cutis laxa type 2, classic type (ORPHA:357074, very frequent)
- HSPD1 (heat shock protein family D (Hsp60) member 1): leukodystrophy, hypomyelinating, 4 (OMIM:612233)
- EXOSC5 (exosome component 5): cerebellar ataxia, brain abnormalities, and cardiac conduction defects (OMIM:619576, 1/2)
- FKTN (fukutin): muscular dystrophy-dystroglycanopathy (congenital with brain and eye anomalies), type A1 (OMIM:236670)
- VARS1 (valyl-tRNA synthetase 1): neurodevelopmental disorder with microcephaly, seizures, and cortical atrophy (OMIM:617802)
- ATP6V1E1 (ATPase H+ transporting V1 subunit E1): Autosomal recessive cutis laxa type 2, classic type (ORPHA:357074, very frequent)
- POMGNT1 (protein O-linked mannose N-acetylglucosaminyltransferase 1 (beta 1,2-)): muscular dystrophy-dystroglycanopathy (congenital with brain and eye anomalies), type A3 (OMIM:253280)
- PDHA1 (pyruvate dehydrogenase E1 subunit alpha 1): Pyruvate dehydrogenase E1-alpha deficiency (ORPHA:79243, frequent)
- SAMHD1 (SAM and HD domain containing deoxynucleoside triphosphate triphosphohydrolase 1): Aicardi-Goutières syndrome (ORPHA:51, very frequent)
- ELOVL4 (ELOVL fatty acid elongase 4): ichthyosis, spastic quadriplegia, and impaired intellectual development (OMIM:614457, 1/1)
- CLIC2 (CLIC family member 2): X-linked intellectual disability-cardiomegaly-congestive heart failure syndrome (ORPHA:324410, frequent)
- JKAMP (JNK1/MAPK8 associated membrane protein): neurodevelopmental disorder with seizures and impaired intellectual and language development (OMIM:621533, 2/2)
- TREX1 (three prime repair exonuclease 1): Aicardi-Goutieres syndrome 1 (OMIM:225750); Aicardi-Goutières syndrome (ORPHA:51, very frequent)
- ATXN7L3 (ataxin 7 like 3): Harel-Tora neurodevelopmental syndrome (OMIM:621377, 2/2)
- KCNJ6 (potassium inwardly rectifying channel subfamily J member 6): Keppen-Lubinsky syndrome (ORPHA:435628, frequent)
- TBC1D20 (TBC1 domain family member 20): Warburg micro syndrome 4 (OMIM:615663, 5/7)
- PAFAH1B1 (platelet activating factor acetylhydrolase 1b regulatory subunit 1): Lissencephaly due to LIS1 mutation (ORPHA:95232, occasional)
- SYNJ1 (synaptojanin 1): developmental and epileptic encephalopathy, 53 (OMIM:617389, 7/7)
- NUP133 (nucleoporin 133): Galloway-Mowat syndrome 8 (OMIM:618349, 4/4)
- RNF113A (ring finger protein 113A): trichothiodystrophy 5, nonphotosensitive (OMIM:300953, 2/2)
- ATP6V0C (ATPase H+ transporting V0 subunit c): epilepsy, early-onset, 3, with or without developmental delay (OMIM:620465, 4/4)
- FH (fumarate hydratase): fumaric aciduria (OMIM:606812)
- ADAM22 (ADAM metallopeptidase domain 22): developmental and epileptic encephalopathy, 61 (OMIM:617933, 1/1)
- PCDH12 (protocadherin 12): diencephalic-mesencephalic junction dysplasia syndrome 1 (OMIM:251280)
- UNC80 (unc-80 subunit of NALCN channel complex): hypotonia, infantile, with psychomotor retardation and characteristic facies 2 (OMIM:616801)
- MRAP (melanocortin 2 receptor accessory protein): glucocorticoid deficiency 2 (OMIM:607398, 1/1)
- SMS (spermine synthase): X-linked intellectual disability, Snyder type (ORPHA:3063, very rare)
- PRPS1 (phosphoribosyl pyrophosphate synthetase 1): X-linked intellectual disability-limb spasticity-retinal dystrophy-arginine vasopressin deficiency (ORPHA:423479, very frequent)
- SPTAN1 (spectrin alpha, non-erythrocytic 1): developmental and epileptic encephalopathy, 5 (OMIM:613477, 3/3)
- FDXR (ferredoxin reductase): multiple mitochondrial dysfunctions syndrome 9B (OMIM:620887, 1/1)

Identifier: HP:0002187
Synonyms: Intellectual disability, profound; IQ less than 20; Mental retardation, profound; Profound mental retardation
Parent terms: is a Intellectual disability
